Gene set: Lung V2 (HLCA)-ann Level 3-Macrophages
Species: Homo sapiens
Database: Enrichr library Azimuth 2023
Set type: marker genes of a cell type
Resource: https://azimuth.hubmapconsortium.org/

Genes (9):
AIF1, C1QA, C1QC, CTSL, CTSZ, FCER1G, HLA-DRB1, LAPTM5, LYZ
